Phenotype: antimicrobial gene expression increased
Species: Caenorhabditis elegans
Database: WormBase phenotype annotations
Description: Animals exhibit an increase in the expression of one or more known, endogenous, antimicrobial genes, compared to controls.
Identifier: WBPhenotype:0002539
Parent terms: is a antimicrobial gene expression variant
Child terms with annotated genes: hyperinduction of antimicrobial peptide expression after infection (28); chil gene expression induction lacking infection (4)

Genes whose perturbation gives this phenotype (51):
- bli-4 (Endoprotease bli-4): (RNAi) WBPaper00053771
- C01B10.11 (DUF7596 domain-containing protein): (RNAi) WBPaper00049531
- cmd-1 (Calmodulin;EF-hand domain-containing protein): (RNAi) WBPaper00040984
- col-101 (Nematode cuticle collagen N-terminal domain-containing protein): (RNAi) WBPaper00040984
- dpl-1 (Transcription factor dpl-1): (RNAi) WBPaper00049531
- dpy-10 (Cuticle collagen dpy-10): (RNAi) WBPaper00053771
- dpy-11 (Thioredoxin-related transmembrane protein 1): (RNAi) WBPaper00053771
- dpy-2 (Cuticle collagen dpy-2): (RNAi) WBPaper00053771
- dpy-3 (Nematode cuticle collagen N-terminal domain-containing protein): (allele) WBPaper00053771; (RNAi) WBPaper00053771
- dpy-7 (Cuticle collagen dpy-7): (allele) WBPaper00053771; (RNAi) WBPaper00053771; (RNAi) WBPaper00049531
- dpy-8 (Nematode cuticle collagen N-terminal domain-containing protein): (RNAi) WBPaper00053771
- dpy-9 (Nematode cuticle collagen N-terminal domain-containing protein): (RNAi) WBPaper00053771
- drl-1 (Protein drl-1): (RNAi) WBPaper00040984
- eef-2 (Elongation factor 2): (RNAi) WBPaper00040984
- elo-5 (Long chain fatty acid elongase 5): (RNAi) WBPaper00040984
- elt-2 (Transcription factor elt-2): (RNAi) WBPaper00040984
- erp-44.2 (Endoplasmic reticulum resident protein 44.2): (RNAi) WBPaper00049531
- F56B3.2 (EB domain-containing protein): (RNAi) WBPaper00049531
- fah-1 (Fumarylacetoacetase): (RNAi) WBPaper00040984
- fasn-1 (Fatty acid synthase): (RNAi) WBPaper00040984; (RNAi) WBPaper00049531
- flr-1 (amiloride-sensitive sodium channel family protein): (RNAi) WBPaper00040984
- hil-7 (Histone H1): (RNAi) WBPaper00049531
- inpp-1 (Inositol polyphosphate-related phosphatase domain-containing protein): (RNAi) WBPaper00040984
- klf-3 (Kruppel-like factor 3): (RNAi) WBPaper00053771
- let-4 (Leucine-rich repeat-containing protein let-4): (RNAi) WBPaper00049531
- lin-41 (Protein lin-41): (RNAi) WBPaper00040984
- M03F4.6 (EB domain-containing protein): (RNAi) WBPaper00049531
- mlt-7 (Peroxidase mlt-7 light chain): (RNAi) WBPaper00053771; (RNAi) WBPaper00049531
- mlt-8 (uncharacterized protein): (RNAi) WBPaper00040984
- mua-6 (Intermediate filament protein ifa-2): (RNAi) WBPaper00053771
- myrf-1 (Myelin regulatory factor homolog 1, N-terminal): (RNAi) WBPaper00040984
- nhr-23 (Nuclear hormone receptor family member nhr-23): (RNAi) WBPaper00040984
- nhr-25 (Nuclear hormone receptor family member nhr-25): (RNAi) WBPaper00040984
- osm-11 (Notch ligand osm-11): (RNAi) WBPaper00040984
- pan-1 (P-granule-associated novel protein 1): (RNAi) WBPaper00040984; (RNAi) WBPaper00049531
- pept-1 (Peptide transporter family 1): (RNAi) WBPaper00040984
- phkg-1 (Protein kinase domain-containing protein;phosphorylase kinase): (RNAi) WBPaper00040984
- prp-21 (uncharacterized protein): (RNAi) WBPaper00040984
- qua-1 (Protein qua-1): (RNAi) WBPaper00040984
- rpn-2 (26S proteasome non-ATPase regulatory subunit 1): (RNAi) WBPaper00040984
- rpn-6.1 (putative 26S proteasome regulatory subunit rpn-6.1): (RNAi) WBPaper00040984
- rpt-3 (putative 26S proteasome regulatory subunit 6B): (RNAi) WBPaper00040984
- rpt-4 (putative 26S proteasome regulatory subunit 10B): (RNAi) WBPaper00040984
- rpt-5 (26S protease regulatory subunit 6A): (RNAi) WBPaper00040984
- sbp-1 (Processed sterol regulatory element binding protein sbp-1): (RNAi) WBPaper00040984
- sec-12 (WD_REPEATS_REGION domain-containing protein): (RNAi) WBPaper00040984
- sir-2.1 (NAD-dependent protein deacetylase sir-2.1): (allele) WBPaper00047109; (RNAi) WBPaper00047109
- T14B4.19 (Tantalus domain-containing protein): (allele) WBPaper00053771; (RNAi) WBPaper00053771
- T25B9.9 (6-phosphogluconate dehydrogenase, decarboxylating): (RNAi) WBPaper00040984
- vha-12 (V-type proton ATPase subunit B 1): (RNAi) WBPaper00040984
- Y57G11C.31 (Nucleotide-diphospho-sugar transferase domain-containing protein): (RNAi) WBPaper00049531

Further genes annotated to more specific terms (31):
- ykt-6 (synaptobrevin family protein)
- col-160 (Nematode cuticle collagen N-terminal domain-containing protein)
- dpy-20 (Protein dumpy-20)
- skn-1 (BZIP domain-containing protein;Protein skinhead-1)
- C14H10.3 (Pyridoxal-dependent decarboxylase domain-containing protein 1)
- kola-1 (VWFA domain-containing protein)
- tkt-1 (transketolase)
- F10C2.7 (Major facilitator superfamily (MFS) profile domain-containing protein)
- grd-1 (Ground-like domain-containing protein)
- col-159 (Nematode cuticle collagen N-terminal domain-containing protein)
- Y38C1AB.5 (N-acetylgalactosaminide beta-1,3-galactosyltransferase)
- cpt-6 (Choline/carnitine acyltransferase domain-containing protein)
- T04C9.2 (uncharacterized protein)
- fubl-1 (K Homology domain-containing protein)
- rml-1 (UTP--glucose-1-phosphate uridylyltransferase)
- C31H5.1 (AB hydrolase-1 domain-containing protein)
- bus-2 (Hexosyltransferase)
- bus-12 (uncharacterized protein)
- clec-178 (C-type lectin domain-containing protein)
- C26B9.3 (uncharacterized protein)
- mes-4 (Histone-lysine N-methyltransferase mes-4)
- snf-9 (Sodium-dependent nutrient amino acid transporter 1)
- sdc-2 (Sex determination and dosage compensation protein sdc-2)
- C13C4.6 (MFS domain-containing protein)
- ubc-17 (putative ubiquitin-conjugating enzyme protein 17)
- sri-43 (G protein-coupled receptor)
- nhr-80 (Nuclear hormone receptor family member nhr-80)
- ddi-1 (Protein DDI1 homolog 1)
- T04G9.4 (L-aminoadipate-semialdehyde dehydrogenase-phosphopantetheinyl transferase)
- edg-1 (Protein edg-1)
- sre-16 (Serpentine Receptor, class E (Epsilon))
